microRNA set: Anln
Species: Mus musculus
Database: miEAA, miRTarBase mature

microRNAs (12):
mmu-miR-410-3p, mmu-miR-329-3p, mmu-miR-466f-3p, mmu-miR-466o-3p, mmu-miR-466i-3p, mmu-miR-692, mmu-miR-377-3p, mmu-miR-344d-3p, mmu-miR-466m-3p, mmu-miR-362-3p, mmu-miR-344e-3p, mmu-miR-466l-3p
